VIIAf (part 1 of 2)
Homo sapiens, Harmonizome dataset Allen Brain Atlas Adult Human Brain Tissue Gene Expression Profiles

Set type: tissue
Association: gene-tissue associations by differential expression of gene across tissues
Measurement: gene expression by microarray

High expression (3244):
RPL14, AREL1, KLRG1, PLA2G2C, ZNF28, DRICH1, LOC646670, SMNDC1, PCDHGB3, DFFB, PTX3, DNMT3B, BDKRB1, LOC646127, PUS3, RPL34, H3C11, RNFT1, ESYT3, CTBP2P5, TPRKB, MRAP2, LOC100506282, TERF1, ZNF124,
MAGEC1, IRGC, ERVW-1, LSM6, ANGPTL7, LOC100130700, RNF222, RGPD1, INE1, PAXIP1-DT, MIRLET7BHG, ANKRD36B, GCK, SPAG4, CWC22, MAN1B1, PRUNE1, PCSK9, KIF25, LOC284837, RRM2, MKNK2, HSD17B13, ZNF320, LOC100286946,
LYSET, MIX23, CAPN14, SGCZ, FLJ42393, LIF, BTN2A1, OR2A12, KLHL34, XAGE3, ST7-OT3, LINC01003, VHRT, PLK4, FGF20, MTERF4, LINC01205, ADAR, SMG1, VPS29, ZKSCAN7, NEMF, THPO, COG3, PIP5K1P1,
TMSB15A, CD164L2, TRAPPC2, RAB33B, SINHCAF, LAMC2, RIPK3, TNFSF9, LOC114224, EPM2AIP1, PROSER1, CENPC, RBMXL1, LGR4, PRIM1, SMCHD1, ATP8B2, KLHL28, LOC730268, PBOV1, TTBK1, CLEC4M, B4GALT4, ZNF160, KRT10,
TIA1, TRMT1L, SRGAP2C, PGCKA1, SAV1, EZHIP, CCNQP1, TSNARE1, IRS1, ZNF57, FUT2, LOC729887, PLG, XIRP1, RALGAPA1, HDX, CASP12, CGGBP1, ZNF140, FLJ37201, STPG4, DCAF13P3, ZNF496, COQ10B, ZIC2,
ZNF525, FIMP1, CNEP1R1, ZFP37, EIF2S3, RAB3IP, BEND3P3, LINC00900, EIF1AX, KANSL1, ZNF354C, GPR27, ZBTB49, ZBED5, LRCH1, C5orf46, RBM12, OPN1LW, MFSD6L, RBFA, BAZ1B, GUCA2B, HDAC3, LRRC37A16P, SLC46A2,
TMEM120B, GCNT2, SUZ12, BMP4, SLC10A5, BAGE3, ILDR1, KCND2, KRTAP1-4, ALX3, POLR2D, WHAMM, RNF183, KRTAP12-2, SLIRP-OT1, TNRC6B, AGAP9, HELB, HSD17B11, LSMEM1, NFYC-AS1, LCMT2, RAPGEF6, ZNF669, ADAMDEC1,
ZNF273, MAP3K21, AASDH, HNRNPH1, MACROH2A2, LOC284825, TSPAN1, NACA2, IGF2BP2, SUMO1P1, TPT1-AS1, SEC24A, RAD21, BCL2A1, OR5B17, ZNF709, PXN, RAG1, CCT8, SMPDL3A, MRGPRF, SFPQ, ENPP3, LOC728100, TUT4,
MTCL1, S100A7, GIT2, RPL12, GIN1, ARVCF, GTF2A1, PMS1, LOC389831, ZNF625, XRRA1, SLC24A5, RFC4, MYL4, CCDC73, SIMC1, CLEC4G, HELQ, THAP7-AS1, SMG1P1, MCCC1, ZNF44, FUT9, ALPL, LOC100131471,
MSX2P1, LOC440461, MBD4, MED17, CD28, EOMES, LGALS12, SCLT1, TP53TG3, GUSB, CPAP, HNRNPA1P60, LOC729141, CHMP5, ZBED8L, LEF1-AS1, H4C14, CRY1, KRTAP4-3, IER3IP1, TIAM1, AMMECR1L, EIF3A, ZNF562, ZNF528,
ZNF280C, SRFBP1, SPRR1A, ZSCAN10, SMC5, MCF2L, FNBP4, ZC2HC1A, SUMO2, KIAA1586, URB2, PUS7L, EIF1B, CROCCP3, RBM45, H3C6, MTHFR, ANKRD49, NOVA1, SIGMAR1, RPL24, RPL26, LINC00473, ZNF529, ATP8B4,
CTAGE10P, PEX13, C17orf58, TRIM4, MARK3, ZSCAN22, CCT4, GRIA4, POGLUT2, PTCHD1, DPY19L1P1, FAM133B, MPP7, LOC220729, HAUS1, GRXCR2, RBM27, RBM41, TCAM1P, HERC3, VCPKMT, MAB21L4, MATN1, MOGAT2, TFDP3,
XIST, DOP1A, LOC256374, TRIM55, ZBTB41, CTSE, TRPM7, OR4A47, SVBP, PDE7A, KIN, SUGT1P3, RXFP4, PCDHGB7, ALG10, LOC100132644, TPTE, ANKK1, ZNF638, ZFAND1, DUS1L, RAB28, LINC02078, TCAIM, ZNF813,
ZNF596, ZNF605, MICAL2, TBC1D9, HNRNPK, H3-4, TMEM109, ZNF738, ZNF343, ESPNL, RPL7, ZNF417, KDM2B, TRIM67, DEPDC1, ZNF14, HNRNPH3, NANOGP1, RPL17, C18ORF21, RSRC2, SENP6, HCG4, OR13J1, RRP15,
NHLRC2, CFDP1, METTL25, OR51G2, CPLX4, ZNF681, FCRL6, GPBP1, LOC100129104, RPL36A, CCDC85C, LXN, ESM1, IBTK, PCDHGB8P, RTL3, GNPDA2, BEND3, PTEN, ZNF222, EDEM3, LOC100128398, IFNE, NAXD, SUFU,
RP9, PCDHGA11, TTC33, BLOC1S4, CAND1, KLHL31, SPEM2, TFAMP1, TRMT61B, PARD6B, CCR3, MARS2, MED7, PPIG, SLC25A32, TNF, OR10K1, TCEANC, RBM26, ZNF141, BDKRB2, MORF4, DDX50, ZNF816, XPO1,
CHD2, ZNG1E, WHAMMP3, ABCD2, CKS2, LOC157562, ZNF880, ZNF493, RPL17P50, POLH, SAMD10, MAGOH, RBM12B, ZAR1L, GIPC3, OSGEPL1, INPP5B, HGC6.3, ZSWIM5, PCDHGA9, AQR, ZCWPW1, RBM14, ZNF726, PLAGL2,
TEX30, SNHG10, NDRG3, CTDSP1, CEP57, ZNF583, SPTY2D1, EIF3E, SLC9D1, ALS2, ZNF121, GALNT13, VSIG8, CHD9, RPIA, LIN9, ZNF812P, RUMY4, COL13A1, DCAF8L2, HP1BP3, PLEKHA8, ZNF292, TDP2, PPP6R3,
SOX4, TARDBP, KRT18P55, PHF20, LINC00615, MEX3A, GCNA, PAPOLB, BMS1P1, SHPRH, THRAP3, UBN2, PPP1R15B, LACTBL1, NOXO1, ZNF433, POLR2H, MED6, ENO3, RBIS, HCCAT5, CEACAM7, ZNF490, CCSER1, ZNF132,
IL7, FAM135A, ODF4, CYP39A1, ZNF143, SRSF1, CEP170, DAZAP1, RPL9, ZBTB38, CEP295, SUPT7L, FAM53C, TBP, PTPN18, ZNF780A, LIN7C, HTR5A, SERBP1, TIMM21, SBK1, MSTN, HNRNPA1L2, PHETA1, OIP5-AS1,
LOC649294, RIC3, RNF2, TMEM177, TBC1D3F, BANK1, ZNF137P, ICE2, COG6, SF3B1, STK17A, ATRX, RPL27A, PPHLN1, GNPNAT1, AGAP11, GKAP1, ZNG1A, ABHD18, PABIR1, TMEM102, KRABD1, TRIO, LOC387820, CCDC144A,
ZNF550, ZNF784, MAGOHB, SLC2A12, PCDHA9, ZSCAN26, BAGE, PHIP, SMIM8, SMG1P2, ZNF549, LOC100131943, UTP11, GOLGA6C, IBSP, AP4S1, MPLKIP, SUPV3L1, RPL23AP32, MARCKS, C18orf15, ARL5A, LOC253842, ZSCAN31, ZBED4,
GPR137C, ZUP1, PKN2, MYRFL, INIP, CASP8AP2, COX10, ZNF785, BCLAF3, YEATS2, NMRK1, CLCNKA, EME2, RBBP6, DEFB121, CREBZF, CELF5, WASF3, PRP4K, PCGF3, TIMM9, CKS1BP6, FAM110B, SECTM1, THAP2,
CHRNA10, MYNN, NEBL, ATAD2B, SUMO1, SRSF7, MGA, ZNF268, ZNF219, BDNF, REL, NCR3, CHSY1, LRRC37A3, LINC00623, ABCA10, GPHRB, HDDC2, ANAPC10, BACH2, SERTAD3, NAA15, TSEN2, MGAT4A, FAM13A,
SSPOP, MCTP1, ZNF468, MPV17L, PLGLB2, HNRNPA1P12, PDC, TRIM52, ECHDC2, POU5F2, FASTKD1, RPL37A, CHGB, PUDP, ZNF547, CERKL, TBCCD1, ZNF283, TSPAN9, ZNF587, SCAND2P, SLC25A53, ZC3H6, TEKT4, TFB2M,
SRSF6, ADAM9, ZNF823, ZNF595, MPHOSPH9, B3GNT8, PCDHGB4, CRTAM, KRTAP5-3, PCM1, DNMBP, DUSP4, KRT8P45, DDX39B, PDIK1L, DKFZp434L192, PHC3, LRRN4CL, CNOT6L, CELA3A, IRAK1BP1, DDX31, SFTPA1, C10orf62, ZNF788P,
ZNF224, TAS2R45, MKRN2, LOC493754, PDCD6IPP2, TAOK3, FMR1, ABCC5, ZNF419, LSM5, SLC25A27, NR3C1, DENND4A, RPP14, KLHL3, ABHD13, CD40, PRIM2, PDS5A, PCDHGB6, BICRAL, CHRNA6, CNOT6, CNTLN, MB21D2,
RPS27A, PCNA, PDZK1, NAALADL1, DIS3L2, TRIP4, BCL2L15, TPR, SF3B3, HLTF, USP3, BSDC1, FAM180A, LOC100132705, RINT1, CYAT1, OLFML1, WTAP, SPINT3, NAB1, ANKRD28, AARS2, RAX2, RPL13AP3, LUC7L3,
HOXD9, ZC3H8, GPR19, LOC440180, FKBP7, SNRPF, CREB1, ZNF197, ORC6, TBC1D23, PIBF1, ANKRD23, TMEM253, PCMTD2, KIAA1143, STARD9, PRPF38B, LINC00619, ZNF844, LOC728637, SNRPC, LIPI, HNRNPA1, GRIN3B, ZNF329,
TMEM39A, CYB5A, HDHD5-AS1, KHDRBS1, PDSS1, MED30, ZNF407, MAPT-AS1, OR2G6, BLM, HFM1, CFAP298, DEK, POLB, USP28, LOC441728, MGC70870, ZBTB10, PRAC1, RHPN2, UBXN2B, ANK3, U2AF1, APBA3, EEF1AKMT3,
PCGF2, HEATR3, PSMD6, C10orf95, PNISR, NAA16, BDP1, CPEB4, LTV1, MAGEA2, CCDC59, ZNF251, RSL24D1, ZNF840P, ARHGAP29, SKI, LIN7A, LATS1, CARNMT1, OGT, PHF21A, ZNF354B, ZNG1F, SPAM1, SPPL2C,
UHRF1, STAG1, UBE2C, ZNF230, CRLF3, MINDY2, PABPC3, GPHN, ACSBG2, NR4A2, ZNF253, EXOSC3, ZFC3H1, DDX27, NUDCD1, PLPP6, CSNK1A1, NACA4P, MGC16142, THAP12, ZNF345, HPX-2, RBM7, ZNF83, UBA6,
HYCC2, THUMPD1, MCM8, TMCO6, MGARP, ST20, UPP1, NOD2, MITD1, SPIN3, FSAF1, PRPF18, ZNF461, HEXIM2, GSE1, MED26, ZNF223, TNFRSF13C, ATP1B3, PCGF6, SLC19A2, POU5F1, DESI2, PIWIL2, SLAIN2,
FAM218A, UTP15, CCDC110, ZNF962P, SYF2, KDM4C, RAD23B, KATNBL1, DONSON, IL11, GOLGA4, PCF11, EML5, LOC283683, ARRDC3, BIRC6, SLC52A1, STK10, CHAMP1, RNF148, UNC79, ZNF782, AFTPH, RFX7, ANKRD36BP2,
TRANK1, MIR124-1HG, ARID2, ZNF774, RPL21P44, TCP10L3, ASB15, NKAPD1, MYMK, TSPO2, OR10H1, MAP2K6, KRIT1, LYST, RPS25, LINC00526, CDKN2AIP, PSMA3-AS1, CCAR1, GINS1, MBTPS1, METTL27, NUP35, GABRA6, MNS1,
ZNF519, LOC729409, H3Y1, SRSF10, ZNF721, MTPAP, PRR11, NDST2, CBLB, ORM2, GLCCI1, RSKR, ZNF257, SNIP1, FHIP1A, LOC730153, ACO1, GPR171, ZNF789, SENP7, PRIMPOL, BEND7, ZNF573, SPOCD1, PKLR,
DMTF1, LOC653602, MGAT2, DHX15, NIBAN3, ZFP82, PFAS, SCNM1, MLXIPL, DUSP5, IGFBP5, OTOP3, MTRF1, CRHR1, STMND1, HOXC4, RWDD4, ATG10, TUBE1, ZNF250, ZNF678, MYEF2, SLC9A3-OT1, PRPF39, TLNRD1,
ARMS2, RIPPLY2, SCAF4, C6orf141, GNRHR2, ASTE1, SLTM, TRA2A, FKBP3, NRIP1, MAIP1, DOT1L, HAUS3, XPA, MAGI1, SRSF8, CASP2, TOP2B, CNTN6, EED, ZNF346, SLC71A3P, ANAPC16, TMSB15B, FAM153B,
KIR3DL3, LYG1, LOC100287049, FBXO22, AOX1, KRTAP6-2, PPM1B, SLC4A5, XRN1, ZNF552, ARIH1, LUC7L2, VPS13B, SLF1, DHX9, THOC2, ZNF561, ZNF248, SS18L1, IQSEC3P3, NREP, STAG3L4, LTBP3, UNK, EZH2,
SRPK1, NEUROG2, PCMTD1, RNF103, EIF2B3, CUX1, SMC6, HPF1, CPN2, ZNF211, GPR107, MIER1, HSD17B1, PDCD4, LSM14A, RBM8A, PDCD2L, LGALSL, MIEF1, ADGRF1, COMMD6, FRA10AC1, ZNF200, HERC2P4, POLR2J4,
ZFX, ARMC8, ZNF556, TRMT9B, MMP9, ABHD6, MED20, ZDHHC21, CARINH, POGZ, DIS3, SMAD4, NAE1, FAM106A, FANCD2, ZNF91, GLYAT, GPN3, BOD1L1, MAP3K9, CEP78, DENND6A, ELP1, LGALS13, ZNF527,
MCMBP, ALDH1L2, MNAT1, SMAD1, RIOK1, ZNF3, RAB23, MRPL39, ERP44, PCDHA11, MPP4, RCOR1, ZSWIM1, ATP11B, GALNT7, CRAMP1, PCID2, ZNF117, SPANXA2-OT1, PLCL2, CBR3, CBLL1, ZNF154, KRABD2, MIA,
DUSP12, UTP18, CARMIL1, NACA, POU2F1, TRAPPC8, ZNF99, PRSS33, DENND5B, LAX1, ANP32A-IT1, ZNF382, REV1, YY2, RALGAPA2, RFXAP, HBS1L, BCOR, GZF1, PRH1, ELF2, KRTAP5-6, TLCD2, SEBOX, RPS3,
CA10, LOC90834, SNX25, HEATR4, SULT1A3, ASB7, OR7G2, ZC3H12A, CCN4, PTBP2, GGT6, KLK3, INTS6, ZNF221, F2, EFCAB7, CDK12, ZBTB25, LPAR2, GTF3C4, ZNF202, CEP44, ZNF781, CAPN8, AVIL,
RBP5, SEL1L3, KRTAP20-2, MATCAP2, MARCHF7, MORC2, GPT, RPL5, THUMPD2, TAS2R31, SLC25A44, H2BW2, SLAMF8, KIAA0408, ANKAR, DDX11, LOC644450, HNRNPU, FOXD4, HMGN1, ELP4, FLT3, PWARSN, TRIM62, FEM1A,
QRICH1, DGCR5, INTS6L, RNF122, HERPUD2, PRO2012, HNRNPA0, NBEA, ZNF555, EDRF1, ZNF770, TPTE2P1, LETM2, TRDMT1, RRH, CRYGS, CEP89, LCLAT1, CDC23, TDG, LOC439933, CEMIP2, SLC2A3P1, LYSMD3, PRKRA,
CTDSP2, ZNF90, SLC38A9, SPATA7, RICTOR, MEIG1, PDE3A, RABGGTB, SLAMF1, PSMB11, TMCC1, QRICH2, DISP1, RASL11B, PLCXD3, RBMX2, RMND5A, H3-3A, MARVELD3, NPVF, MICA, RNF215, ERRFI1, SCFD1, OR2C1,
CATSPER2, NMD3, PPFIA1, FAM76B, DCAF10, GABPB1, ICA1L, NUP54, AKAP9, TMPO, LOC100286895, IGHMBP2, ADAM22, RPS4X, ZNF397, AKAIN1, ZNF737, PHTF1, PLA2R1, PCDHGA2, SRSF3, ABCA17P, ZNF680, PLD5, RNF138,
ZNF155, DDX46, ARF6, CUZD1, PLEKHM1, SH2B2, LINC00312, MED1, C2CD5, RPL15, OR5A2, NIPAL3, VEPH1, USP47, PURG, CD99P1, RTL1, CHRNE, HNRNPA3P1, FRMD6, PRSS36, TAF7, RHO, ZDHHC2, TAS2R30,
LOC150776, CHD1, BCAT2, TARS1, ZC3H11A, C3orf18, TMEM237, MALT1, ZNF582, POLR1B, NBPF15, ZNF486, TENT4A, THAP5, LRRC40, UBXN7, U2SURP, ICMT, GRIK2, ZG16B, TTC21B, USP1, AFG2A, KLHL9, MFAP3,
NUP88, TUBGCP3, MON2, TSLIG1, NEMP1, MASP2, MAML1, SYNE2, BCCIP, LOC644006, METTL14, SIDT1, NDUFB4, FGF5, LOC643387, RRN3P1, B3GALNT2, CHFR, RPL35A, LINC00304, SRRM1, IFFO2, CCDC148, ZNF670, H4C2,
PIGH, CCDC43, DNA2, ZNF589, RASA2, ZNF728, LOC441722, KIF18B, C4BPB, NTM, HNRNPDL, BRPF1, AFAP1L2, DEDD, HPS4, FLJ20712, C11orf52, MRPL58, MORC3, PMS2, TMEM161B, TCEA2, XYLB, DNAH11, ANP32AP1,
ZNF225, LEAP2, NUP107, VAMP4, DCLRE1B, EN2, NR2C1, C2orf68, PECR, LIG3, KCNK3, MORN1, RFESD, ARID4B, SRF, HMGN2, HNRNPR, CRNN, NPIPB15, PIGA, CTDSPL2, PIM1, LOC728175, PER2, RIC1,
ERCC4, PIKFYVE, SALL2, CCDC82, SETX, NOD1, RIF1, ZNF287, RIOK3, GRK5, JMJD1C, PDK1, SLC45A1, PLEKHG6, RPS21, SUSD6, ZNF92, TAS2R43, CTAGE1, ZCCHC8, SRSF4, DDHD1, CDK13, SUN1, ZNF706,
PSD3, RGS17, MSGN1, RPL11, PRSS55, FBXW2, LHFPL6, RNF111, SPESP1, DBIL5P, BBS10, HMGN3, ZNF426, CRNKL1, ZNF830, PIP5KL1, SLC35A1, KDF1, MAK16, TMEM128, KDM6A, SBSN, STAG2, TATDN1, HNRNPD,
ANKS6, ZNF479, INTS4P2, LOC441124, CADPS2, USP15, SUPT16H, TAF2, THOC1, MPP3, ANP32E, ZNF440, LOC100289230, EP300, ZCCHC9, SMARCAD1, LSM8, KCNK1, BARHL1, NRG4, ZNF37BP, CYP2E1, IRF2BP2, ZNF430, CHD7,
DIDO1, ZNF416, SLC37A3, FCN3, TM9SF2, SLC6A7, ZNF302, CSNK2A3, KNSTRN, STAC3, ITGB2, LRIT2, ALG10B, RESF1, ARHGEF10L, NUP62, RIMS1, PKMYT1, LOC100287497, ZNRF3, HOOK1, PARGP1, SRSF11, RBL2, SPACA6,
VIT, ZDHHC13, NANOG, GAREM1, CHTOP, SULT1A2, POLG2, PLGLB1, PABPN1L, METTL13, H4C8, IQUB, ZNF37A, RUFY2, LOC729603, SIRT1, NUP42, KAZN, BAGE4, CCDC18, MLH1, ZNF451, HNRNPM, PTPRB, L2HGDH,
PTPN20, FBXO4, ZNRF2P1, TRIM68, ZAN, VIRMA, FAM241B, ANKRA2, ZNF654, DHX29, CYB5R4, PIGU, ANKRD12, TRIM32, COL28A1, ANKRD18B, CYP2A13, ODR4, SVEP1, TSTD2, KCNJ3, GEMIN4, DSCC1, IGSF9B, ZNF441,
MIER3, RFWD3, PRG3, PUM2, ZNF280D, NCK2, PLK5, NACAD, APAF1, ZNF30, FAM184A, LOC100130357, TASOR2, CORO2A, KCNRG, BMS1, FAM182A, FNDC11, ZNF578, NBEAL1, ATOSA, TNIP3, PAK5, RETN, SASS6,
ADAMTSL1, RAB12, DDIT3, ZBED8, CLK4, BCL9, VEGFD, NELFA, KDM7A, C2CD3, GID8, ZNF350, YTHDC1, ATAD5, CPSF6, NOP58, NR1D2, ZNF347, LOC100288788, MLLT10, OXSR1, MPZL3, EXOSC2, NEK4, IGHG4,
APRG1, LOC284926, SREK1IP1, ATN1, P4HB, ATP4A, INTS8, MTDH, SMYD3, SOCS5, MXD1, GORASP1, PRDX3, NIN, SP4, ZNF182, SPHAR, PKD2, NCOR1P1, SRD5A2, BMPER, LOC100133131, SIPA1L3, JADE1, CATSPERG,
UHRF2, STK31, ZFP2, PWWP2A, ZNF33A, UQCC4, FEM1C, ARNT, DYNAP, OSTCP1, TSTD3P, ZMYM5, ZNF334, KRTAP5-11, PCDHGA3, RAB37, GRM1, NAP1L6P, BIVM, SLC38A10, KRT18P65, DNAJB5, BORA, GPLD1, KMT5B,
TPM4, SEC14L1, MTG1, ZNF714, IL17A, BLMH, ZNF234, SLC22A14, KRTAP10-7, ZNF304, CDC42SE1, CNPY2, WFIKKN1, SPSB2, PMS2P10, MAB21L1, AARD, ETV1, ZNF799, SPAG1, PIP5K1B, HPX, TRIM9, AS3MT, ZSCAN23,
ZNF567, LINC00667, ZNF600, ZNF530, NUDT9, FUT1, TCF4, GARRE1, RDM1, FRAT1, LCE2C, MGC27382, BPTF, C11orf58, CEP192, ZKSCAN4, SESN1, ZNF607, INPP5J, ZCCHC7, ZNF8, TAS2R20, CHIC2, MCU, ZFP91,
ATP23, CRYZL1, TIGD6, ZNF626, PATJ, CPLANE1, GABPB1-AS1, LOC644135, ZNF845, AFG2B, ZNF398, GALNT5, LOC100129478, RPS10P7, ZNF142, BTBD7, RLF, C9orf72, FOXN2, WFDC21P, NOL10, APPL1, IPO5P1, H1-3, OGA,
CCNJ, LINS1, RBBP4, LRRC3B, LRRC47, DNAJC25, KCTD6, KLLN, PTGER1, LOC100131289, ZNF442, ING3, RPS12, VHLL, ROR1, SMYD4, HMCN1, KAT7, ZNF599, H3C13, RBBP4P1, ZCCHC4, DEPP1, SYCP3, MAPK6,
GUCY2F, CNKSR1, CCDC186, CBX7, ZNF267, LENG8, NBPF1, ZNF420, TOPORS, CAPN7, KMT2E, VPS54, MTCL2, NRG2, ZNF502, ANKRD36C, ST18, DNAJC9, MINAR1, FCHO2, SELENOI, ARL17A, ILKAP, SPMIP4, SH3BP1,
GCOM1, SPRY2, POU2F2, LINC01341, PAXBP1, DGKD, RHOXF1, SCAND3, TRAPPC11, PDE3B, OTUD4, NBPF3, PDCD7, FOXD3, IQCF2, ZNF233, RBM4B, USP32P2, ZC3H12C, SMG1P7, BMS1P20, SPTSSB, ZNF699, ZNF660, TMEM105,
PPCDC, ZKSCAN8P1, NCOA5, SMN2, APMAP, RBM33, TNKS2, CDK8, FBXO5, ZNF761, CAPN15, SLFNL1, KRTAP4-4, WSCD2, SCAF8, SSU72L6, CLUHP3, CAMSAP1, GSTA4, MCM3AP-AS1, ARG2, SCN2A, INO80D, UNC13C, ETAA1,
SON, DEFB123, TRIM39, SPMIP10, CCDC88B, GPR180, SETD5, RBM48, POLR3E, IGLL3P, FBXL12, LYZL6, MDM2, MROH1, ZNF566, SPOP, KIF15, KCNK10, GRPEL2, ZDHHC7, CD2AP, KLC3, USP44, EZH1, PCDHA1,
MICU2, LINC00597, ATP7B, TMEM106C, TRA2B, LOC441204, ZIC1, TPCN2, ZNF524, ZFAND4, PHF6, ZNF677, KRTAP10-3, PSIP1, ADAMTS5, ZC3H4, BUB1B, POLE3, MRNIP, ABCA5, MATCAP1, LAGE3P1, DNAJC3-DT, PRRC1, ZNF740,
BRWD3, FSTL5, DDX17, LRCH3, SLC16A7, LOC338667, THSD1, FFAR4, FAAH2, C15orf61, MYT1, RRN3P3, STAG3L2, LMNB2, ESPN, JMJD1C-AS1, DVL2, SNRNP48, IL17RE, TDRD6, DUSP11, DACT1, CEP112, ZNF791, PAN3,
PLEKHO1, BCL6, LINC00174, CNOT2, MICU3, ZNF501, PYGO1, BMI1, KRTAP4-11, NUP153, TLE5, ZNF644, DNAAF2, APOO, CRK, EEF1AKMT2, TENT4B, ZNF274, CCNA2, CEP83-DT, RPF2, ZNF492, HIPK1, FBXO42, CHD1L,
COXFA4L3, PDE10A, PIK3R3, RUNDC3B, TMEM14EP, VMA12, MFF, H4C3, ZNF543, NIPAL1, H2AZ1, SLC25A41, LOC100133299, PRPF4, TGM1, GPR15, RAB43, AOC2, H2AC21, FBXL6, SEPTIN7P9, ATP13A3, BRD1, ZNF175, NSL1,
MED13, USP32P1, TAF1B, PIWIL4, CT45A3, TRARG1, MOV10L1, FBXO31, EMSY, RCOR3, NPM1P39, BCL7A, AMBRA1, EIF4EBP2, CROCCP2, TNFSF4, FZD1, GPRIN3, PPP4R3B, ITGAE, NINL, RWDD3, RBP2, FBXL4, ZXDB,
PPM1H, KIAA0825, H3-5, TMEM81, UTP14C, MFSD2B, PLCH2, SLC22A5, DSCR10, BAZ2B, PCNX4, TENM1, SLC10A2, ARHGAP9, PELI2, DNASE1L3, SNRPG, CCNG2, MAF, PAG1, ATXN7, RPS6KB1, ZNF319, SNRPA1, ULK2,
SMIM13, NKTR, RB1, TLL1, SPDYE5, SNAP29, TP53I11, ZNF236, TFAM, DCUN1D3, BRD7P3, TMEM178A, RPL21, AEBP2, KRT8, PDSS2, CEP95, CUL3, SMC1A, HIF1A, GALNT12, ZNF180, NUFIP2, MEPCE, ZNF56P,
ARHGAP4, RELN, NME6, LOC285074, GMEB1, KHDC4, RIMS2, MRPL46, AOPEP, LINC01560, KLHL29, LRRC37BP1, MBD5, ZIC3, CARS2, PLAG1, CCDC93, CREBBP, ZNF749, RAB39A, PIGZ, ERC1, HNRNPKP3, ZNF518A, KLF11,
APOA5, ABT1, GABRA1, C3orf38, RANBP1, SCGB2B2, WAPL, SNHG29, SYNE1, SGCA, EXOSC9, ZNF227, SMS, CD209, PRDM7, MTF2, CCL15, LOC442572, USP33, CASP3, STX16, ZNF800, ARAP3, USP37, SKA2,
AMDHD1, ALPI, C16orf90, MBL1P, DUSP16, H3P6, PIGV, LMNB1, ZNF879, ZRSR2, PIN4, TAS2R4, MYCBP, CENATAC, PRDM12, NUP58, AGAP4, TMLHE, MBTD1, ANP32A, PIP4P2, ZNF585A, HERC4, IDI1, NT5C3A,
MIR4453HG, GEMIN2, LONRF3, TNRC6A, CBS, IGSF21, SETD2, SMC3, PKIB, ULBP2, CEP85L, C3orf62, PPM1D, FAF2, REV3L, SKIC3, LINC01011, UBAC1, MAP3K1, SEPHS1P1, NSA2, USP6, AMY2A, CHRNB3, CCT2,
BBC3, BRAF, AGO3, STXBP5L, OBI1, PCDHGA5, FOXN3, IBA57, KRT18, LOC389834, RNF166, ZBTB8A, FASTKD5, ELMO3, HCG27, SRA1, TTF1, ZNF630, VPREB1, PRORSD1P, MACF1, DRAM2, DIPK2A, HMGXB4, CEP68,
TRAPPC2B, COL8A2, MTERF1, LOC100240734, SNHG17, CDADC1, CCL27, FLJ42627, TFCP2, CAMK2N2, NEU2, PHF2, RPS8, MZT1, H2BW4P, ZC3H13, PHF20L1, KCNJ12, TRMT5, MBIP, ZNF256, FABP7, SRRM2, AK4, ZNF733P,
GGA2, ZNF655, RPS3A, MIR31HG, ZNF34, SYT14, PPP4R3A, THOC3, CHRD, LOC100133315, ZNF696, FLJ38668, RBM39, RCHY1, PRXL2C, AMY1B, ZNF212, TSPAN5, FPR2, RC3H1, HELLS, VWC2, FAM153A, ZNF418, PDE12,
KAT6A, LOC100288893, ZNF586, ZHX1, MED13L, MEIS1, MLLT6, N4BP3, FGF9, ZNF836, BCL10, ELMO2, PTPN2, MRPS31, ZNF875, PM20D2, COMMD5, TBL1XR1, CRHR2, CAMK4, SCNN1D, LOC648771, EXOC4, ZNF614, ZNF772,
LAMB1, NYNRIN, PCDHA5, SYT12, ZNF623, SHROOM3, CEP152, COLQ, ACSF2, CACNB4, CA4, OR6C65, RPL13AP20, JARID2, SIRT4, STYX, RFC3, LOC401242, NCAPD3, NARS2, CSDC2, ATP6AP1L, KLHL23, ZNF702P, ATG4D,
ZNF254, KIF1B, AHI1, H3C12, RPS11, FSD2, RPL30, FAM156A, FASTKD2, CDC25B, ZNF12, ZBTB18, YEATS4, FLJ45513, AIFM1, NEUROD1, ZNF33B, EPHA1, GLIDR, LOC100288315, CCDC144NL, EGFL8, RPL23AP64, SRRT, SLC35G2,
RPUSD2, TFAP2A, ZNF70, RSL24D1P11, MBLAC2, PPP1CC, CELF1, ZNF429, NFXL1, TPTE2P6, COX19, USP51, LOC100134173, FANCC, LGALS3, ZNF284, EXOG, B3GNT3, PPWD1, ZNF747, RNF150, LOC100129616, SBNO1, SRGAP2, ZNF521,
C20orf173, PANK1, ZNF134, RALGPS1, CUL4A, TSC1, UQCRC2, GPR68, GABPB1-IT1, ATL2, FANCM, ERGIC2, PCDHA8, SYT4, TTK, ZNF473, SEC22A, LCOR, ZNF551, STH, PSG3, SF3B6, BAG5, H2AC8, ZNF133,
ZNF675, AMER1, TIMELESS, DSCR4, RPL22, NUP205, SYCP1, MEX3B, KCNAB3, SECISBP2, AQP7, KNG1, CDKL4, RIOK2, MKNK1, KBTBD3, PGM2, LOC730110, LOC554206, PPARGC1B, TMEM163, NUP160, SYCN, NRXN2, RPL32P3,
ZFYVE28, FLJ11292, GFPT2, PRDM10, ZFYVE26, LSM14B, DNAH2, LDLRAP1, LINC01530, NDUFAF5, NXF1, DCUN1D2, LINC00334, LOC100130285, VPS37A, GSDMB, MYO1C, CD200R1, C14orf132, TOP1P2, MED23, GABPB2, C1QTNF3, LOC390282, RNF112,
METTL3, PANK3, LINC03124, ZNF43, ERCC6L2-AS1, CTDSPL, ZNF510, ZNF491, CIBAR1P2, TUB, MTERF2, TET1, SLC16A9, KCND3, ATF7, ZFP30, NUAK2, SLC33A1, PKD2L2, CCR9, URI1, CARD8, RSF1, HNRNPA3, PTAR1,
ZDBF2, PDLIM3, IGFL3, BAHCC1, EPOR, PSMA1, NXT1, NDUFAF7, FUBP1, RPL3P2, SNHG7, DNASE1L2, COL8A1, UCN3, NMUR1, ELN, SPATA9, SNED1, PARL, SCGN, TBCK, PRPF40A, USP21, SP9, ZBTB14,
ZBTB34, POP1, PCDHAC1, LOC643085, SLC36A2, ALS2CL, LOC100147773, CLK3, RNF152, RABGAP1L, USP45, ARSJ, RPL22L1, CCNL1, GPR135, ITM2B, RPAP2, NT5C1A, EIF4B, POLD3, IFNA16, COIL, TRIM11, SNHG8, GBGT1,
FANCA, UCP3, SNAI2, VPS13C, ABCG4, SNRNP200, LINC00029, RBM25, SRCIN1, CXCR2P1, NIPBL, KCTD14, CATSPER3, SETBP1, PRSS1, TADA2A, ASPH, ARHGEF33, TNFRSF18, TRMT11, PAN2, LNX2, SSH1, RAD54L, RPF1,
KRT34, CSPP1, ZNF445, LEMD3, EEF2K, LDAF1, MST1R, TTC17, API5, KCNV2, ZNF544, PCIF1, CLP1, ZNF620, DUOXA2, TAF4, MCM6, SRSF9, WIPI1, PCLO, NUP98, SCX, ELOA, NHERF1, HCG4B,
ATP6V1G2, GPR83, TIGD2, CCNI, NASP, TOP6BL, DERL1, INPP5E, ZNF730, ACVR2B, GNRH1, FZD6, CBLN1, ZSCAN16, ZNF354A, CILP, MACO1, ORM1, GALNT9, CNPY4, SRRM3, PRRC2C, ZNF786, RAD51AP2, KRT33B,
SPACA5, SNRPEP4, MLXIP, LNPEP, IFT38, H3C8, ZBTB37, SNRK, HACL1, ZNF79, NSMAF, TLE2, LRRC37A17P, ENO2, STIP1, FGFBP3, H4C4, FAM131B, DGCR8, POLK, ZBTB39, SLC27A3, STAT2, SLC25A43, PARK7,
VPS26A, CYP1A2, GDPD1, ADARB1, ADAMTS18, ATG12, ACSS2, CDRT4, DOP1B, PDCD2, COQ3, GPX7, COX17, POLR2B, LOC100289026, TBC1D8, POLR1D, LRRC37A4P, CPT1B, CD1B, NBPF10, ZNF281, GNPAT, CCZ1, SRGAP3,
MCPH1, FAM226A, POLR3F, SPATA31G1, CCDC107, H3C15, APOBR, ZNF282, GNB5, ZIC5, OR6C76, KCNC1, INTS4P1, SLC26A6, DCP1A, TAS2R14, SYNE4, ZNF767P, SETD1B, MAML2, RAB5B, ATXN2L, RPL13, SPMIP3, NR2E3,
RYK, CCZ1B, MDC1, RPS7, FZD7, PRPF38A, MAPK14, SS18L2, SLC25A34, USP48, GJB5, EPHB3, PGAM2, LOC645937, PHAX, GUCA1B, CDHR2, ZNF454, RPGR, ARFIP1, COMMD3, ZNF431, LAT, ADPRM, OFD1,
STK11IP, YTHDC2, KRTAP10-11, CMTM6, CCDC138, ZNF616, LOC81691, XPO4, TEFM, SRRM4, FAM25C, UBE2G2, JPX, CHN2, ZNF665, KLF3-AS1, AAAS, KRTAP26-1, FLNB, ADAMTS16, RAB1A, OSBPL2, RPS6KB2, NKAIN1, XKR6,
TVP23C, METTL24, RBM15, MICB, KLK8, MEG3, ZNF692, EXO5, IRF2BP1, AGL, NBPF11, USH1G, OR1F1, IFNLR1, ZDHHC17, ZNF205-AS1, L3HYPDH, TOB2P1, ILF3, H2AC1, NPW, CUL4B, GYS1, JAML, CDC7,
LOC643438, GGNBP2, LOC100129492, MIIP, ZNF546, ARHGEF39, IGIP, ZNF700, CTRL, RNF146, AFF4, TRAPPC9, ASXL2, ZNF318, CFP, SLX4, SDF4, DNM3, RANBP10, ZNF107, TMEM229B, MRPL32, CDH16, PDPR, TRNAU1AP,
OR6N1, PRCD, CLK1, OSGIN2, CFLAR, MSANTD2, CIRBP, PCDHB15, TOB2, ARFGAP3, PALB2, CKS1B, PDLIM1, LINC02210, FIGNL1, SLC35A3, DICER1, SEC31B, TBC1D31, XRN2, NCAPG2, ZNF671, NPAT, NDUFAF4, IMMP1L,
PDE4DIP, PDXDC2P-NPIPB14P, JAKMIP2, CAMK2D, OR1D2, WAC, VNN2, PPP1R3E, TUG1, LOC100190986, ZNF300, MGAT1, LOC171391, TMUB2, CDON, BTAF1, SPART, AQP3, CEP120, FCF1, DGKE, C2orf92, ZBTB11, CEBPZ, CFAP299,
ABCB10, P2RY8, TTI2, TMCO2, H3-3B, SPACA1, MEX3C, PPM1A, ZC3H7A, ZNF100, H4C1, NVL, GTPBP1, GLCE, NHEJ1, RNF43, PRAG1, WSCD1, FAM76A, ALKBH1, MRE11, C17orf107, COQ10A, COQ8A, EXPH5,
CA13, ATP5MG, MUS81, STAG3L1, CYP26B1, UNC50, CDH23, HNRNPAB, CECR2, HECTD4, OPRM1, NUCLEOLIN, C1orf162, MAVS, DTWD2, RCAN3, ERGIC1, COX20, TLR9, HLA-DPB2, L1TD1, ZFPM2, SLC2A14, PYDC1, MSH6,
HMCES, FBXL5, ZNF443, EDEM2, NR2F2-AS1, ZFP1, SUMO4, IGBP1, YIPF5, CLHC1, RPS6KA4, ZBTB44, METTL21C, PCDHA13, ZNF615, RIT2, DKFZP586I1420, H2AZ2, REPS1, PHF3, ERO1B, TPT1P13, COLGALT1, BEST3, SH2D6,
GLI1, RPAIN, SCAF11, PGBD3, AURKA, ZXDC, INSR, SPTBN5, SAMD13, LINC00921, SAAL1, DGKH, PCBP3, TSLIG3B, PRKAB2, CNNM4, SPDYE1, MTMR1, ALOX5, STK26, DSTNP3, SLC68A1, IQCC, PTCH1, KMT5C,
RALGDS, THAP1, CREBL2, TIMP4, PRKCZ, MMS19, COQ4, HDAC10, PKNOX1, TRIM3, DENND4C, ELL3, KLRA1P, PAQR3, SPEF2, CRKL, SLC35F3, RELCH, C8orf58, LCN8, GCNT1, TRPM3, SYCE2, SELENOK, DCLRE1C,
MYO19, JMY, CST6, LOC392145, TMEM218, ORC5, ETV2, ACP7, DOK7, NOL12, TFDP1, TMEM145, IP6K2, ZNF862, PCDHGA4, DMXL1, PPT2, CCNT2, YJU2, WDR53, SSC5D, NDP, C2orf42, ZNF776, ANK1,
OSGEP, TRIM7, ULK3, ZNF540, WDR5, RECQL4, TMF1, DMC1, CDKN1B, UBA2, ALDH1A1, CTPS2, SWSAP1, ZIC4, ZNF618, SNCAIP, HMGN2P46, DDX23, PRC1, NEU1, DANCR, LIPJ, TGDS, EPC2, DAB2IP
